GO term: ribonucleoside-diphosphate reductase activity
Species: Macaca mulatta
Database: Gene Ontology annotations
Description: Catalysis of the formation of 2'-deoxyribonucleoside diphosphate from ribonucleoside diphosphate, using either thioredoxin disulfide or glutaredoxin disulfide as an acceptor.
Identifier: GO:0061731
Synonyms: ribonucleoside 5'-diphosphate reductase activity; ribonucleotide diphosphate reductase activity
Parent terms: is a oxidoreductase activity, acting on CH or CH2 groups, disulfide as acceptor
Child terms with annotated genes: ribonucleoside-diphosphate reductase activity, thioredoxin disulfide as acceptor (3); ribonucleoside-diphosphate reductase activity, glutaredoxin disulfide as acceptor (1)
Aspect: molecular function
Evidence codes: IEA electronic annotation

Genes annotated directly (1):
- RRM1 (ribonucleotide reductase catalytic subunit M1): enables, IEA

Further genes annotated to more specific terms (2):
- RRM2 (ribonucleotide reductase regulatory subunit M2)
- RRM2B (ribonucleotide reductase regulatory TP53 inducible subunit M2B)
